# very-long-chain enoyl-CoA reductase activity

Organism: Caenorhabditis elegans
Source: Gene Ontology annotations
Aspect: molecular function
Evidence codes: IBA biological aspect of ancestor; IEA electronic annotation; ISS sequence or structural similarity

Catalysis of the reaction: a very-long-chain 2,3-saturated fatty acyl-CoA + NADP+ = a very-long-chain (2E)-enoyl-CoA + H+ + NADPH. This reaction is the fourth (reduction) step of the four-step fatty acid elongation cycle in the endoplasmic reticulum that extends fatty acids of C-16 or longer with an additional 2-C unit.

Genes annotated directly (1):
- art-1 (putative very-long-chain enoyl-CoA reductase art-1): enables, IEA; ISS; IBA

Identifier: GO:0102758
Parent terms: is a oxidoreductase activity, acting on the CH-CH group of donors, NAD or NADP as acceptor
